peptidyl-tyrosine dephosphorylation
Gallus gallus, Gene Ontology annotations

The removal of phosphoric residues from peptidyl-O-phospho-tyrosine to form peptidyl-tyrosine.

Identifier: GO:0035335
Parent terms: is a protein dephosphorylation
Aspect: biological process
Evidence codes: ISS sequence or structural similarity

Genes annotated directly (2):
- PTPN1 (protein tyrosine phosphatase non-receptor type 1): involved in, ISS
- PTPRS (protein tyrosine phosphatase, receptor type S): involved in, ISS
